Organism: Homo sapiens
Source: DoRothEA, low-confidence levels D and E
Confidence scale: A (highest, curated) to E (lowest, predicted from motifs or co-expression)

Confidence E, negative mode of regulation (576):
CCDC24, CEP152, STK25, SLC27A3, CIAO3, SPIN2A, UBQLNL, LTB, KLKB1, ZNF444, GDPD3, SH2B1, EXOC3L1, OXER1, ABCB8, ZNF205, KLHL17, DTX2, RNF215, DNAH17, HSF4, TSPAN10, HSPA1A, SLC25A39, TONSL,
DEF8, SHROOM1, DDB1, PLGLB1, SLC35E2B, UCN, TMEM216, POLR2H, PRR5, RCE1, RHEBL1, MYO18A, KPTN, PLXNA3, METTL21A, SIRT7, CABP7, CDK10, FDX2, DYNC2I2, TMEM221, ODAD3, TPRN, STARD10, CCT6B,
RSAD1, LZTR1, CTBP1, RHBDD3, SLC5A2, TMEM42, TCAP, TP73, FAM186A, GOLGA3, BCS1L, SMG9, GMPPA, SLC20A2, TDRD10, C3orf62, SMO, DFFB, MRPL52, CALML6, DENND4B, KCTD13, RECQL4, SCO2, BAIAP2L2,
ZNF404, LIN7B, ATXN7L2, MITD1, C17orf67, NEIL1, ARAP1, CDK18, IRF3, C1QTNF6, CXXC1, TMEM175, REXO4, ZNF133, HEMK1, TMCO6, CCDC22, CRYGS, PPP2R5B, MROH6, CEP89, ATG4B, SMPD3, FANCG, SLC27A1,
CDK5RAP3, DGKZ, METAP1D, LDLRAP1, DNAJB2, CAD, PLOD3, ZNF691, UQCC3, PPCDC, PRR14, CATSPER3, SLC68A1, ZNF287, ACY1, RFC4, CRELD1, LRWD1, FKBP2, ANKDD1B, ARAP3, CCS, LYG1, AP4B1, BGLAP,
DENND6B, TAFAZZIN, RFXANK, ABCC10, ST20, HAGHL, ELMOD3, YIF1B, ARFGEF2, PCGF1, PTOV1, PARP10, NOL12, OSBPL7, CARS2, HGFAC, SCX, TMEM260, FBXL6, SNORC, PSMG3, RAC3, MIB2, MEF2B, CDH24,
SPECC1L, CSNK1A1, GNRH1, ZNF248, SLC25A41, GSDMD, CCDC61, AARS2, UBQLN4, ZNF320, PPT2-EGFL8, GGA1, DDX24, POMT2, CEP131, FKBP3, CRELD2, AAAS, COMMD3, HINFP, TSPAN17, LRRC37A3, ZNF785, ANKRD13B, BTBD2,
PABPN1, FAM193B, VARS2, MSANTD1, MBD3, TMEM219, CZIB, CYTH2, GEMIN7, GALT, SPACDR, LRBA, TCP10L, SCRIB, DMPK, CENPT, MORN4, PAXX, KLK14, ZNF511, HAUS5, RBM14, FLRT1, DYNLL1, ELMO3,
PPP2R3B, ZNF341, SGSM3, C20orf204, INO80E, MZF1, HCN3, LSM7, TMEM170A, BSCL2, CPT1B, NUDT17, PGLS, RFNG, ARMC5, FASTKD1, RHPN1, THAP2, MYPOP, ZBTB48, HSPA1B, RNASEH2C, HGH1, ZNF761, TRAF1,
DBF4B, CARHSP1, TRIM27, PGAP2, ANKRD13C-DT, CRIP3, METTL4, CARD9, STX16, CHKB, NAGK, SAMD1, ANKRD24, ATF7IP2, SCNN1D, DOC2A, WFIKKN1, EPOR, APOBEC3D, ANKLE1, CARD8, FAM89B, SLC7A9, PTDSS2, PSPN,
C8G, OAZ3, RNASE10, PROCA1, CCDC7, BET1, FAM167B, LRRC37A2, LLGL2, AOAH, BTN3A3, ZMYND19, POLL, SIRT2, AIFM3, AGER, DUSP28, NSUN6, TMEM161A, DRICH1, RCCD1, HDAC10, RNF208, ANKS3, ZNF692,
PCED1A, FITM1, HEXD, ITGAE, ZDHHC16, E2F5, CCDC74B, CCHCR1, ZFP2, HSBP1, DYNLT2, CCNA2, NPRL2, SLC33A2, NTHL1, MRPS5, RCN3, C2CD3, CAPS, HYPK, VPS28, RAD52, PTCH2, SH3BP5L, SLC26A6,
ZFTRAF1, CPT1C, EIF4H, ASIC3, ENDOV, SEMA4F, KRTCAP3, SPRN, WBP11, MSANTD2, YJEFN3, DNA2, SLC25A34, ATP5IF1, SLC75A1, ZNF688, EMC9, KRABD4, NDUFAF8, CRTC1, ZNF547, ENTR1, SUPT7L, RGL2, ZFYVE19,
MAMDC4, SUGP1, UCP3, EFNA4, DALRD3, SLC23A3, DNASE1L2, FIZ1, LEAP2, ZNF30, NDUFA13, HP1BP3, MCRIP2, HAX1, MEN1, CEL, PABPC1L, AVIL, NAA10, TBX6, TPRA1, ZNF211, TARBP2, CLDN15, PPP1R37,
UNC119, JOSD2, CEP43, STAMBPL1, ZNF678, BST2, CLK2, DDX56, SRRM5, PDXK, GPS2, LRRC45, TSEN54, GEMIN6, CCDC137, TJAP1, RING1, ZDHHC8, LY6G5C, MOV10, STX10, SLC13A4, KATNAL2, CNOT3, WDR83OS,
GAL3ST4, EED, RINL, TSACC, SPIN2B, TNFRSF25, PPP1R3F, TSNAXIP1, DHX34, LRRC14, BRICD5, SHARPIN, BANF1, QRICH2, ZNF814, COQ4, TRAPPC5, NPIPA1, CAPN10, TMEM86B, ZNF630, C19orf25, TRAF2, GCNA, ATP6AP1L,
SHISA2, PSME2, ABHD2, NAT9, FBF1, ATAD3C, UNC13D, FGF17, SLC12A9, TRMT1, SPOUT1, TEX29, CHKB-CPT1B, LIME1, TRA2A, ATG16L2, DRC12, ZNF558, APBA3, ACAD10, CLDN9, COA8, USP21, GRM6, NR2F6,
ACOT8, BACC1, MUTYH, B3GAT3, DPH7, SLC15A2, REEP4, HLX, SRSF6, GTF3C5, C20orf96, SYNE4, DNAJC9, RBM14-RBM4, GLI4, PCP2, ZSCAN9, RBM4B, CUZD1, NPIPA3, RBCK1, KAT2A, GPR137, POP5, DUT,
REX1BD, AUP1, C1orf35, TMEM81, ZNF781, RBM10, SULT1A3, ACRBP, SPATA33, C18orf54, MRPL53, DMAP1, AK1, SERF2, ERCC2, RABEP2, LPAR2, RFPL3S, IRF7, PEX6, TBCK, CDK11A, CPO, IRF4, PYCR2,
PLEKHJ1, INPP5E, SAC3D1, ZSWIM7, FASTK, STX1A, SLC35H1, NPRL3, PAN2, VPS9D1, C2orf42, ST3GAL2, ATAT1, MKS1, ABCB6, CFAP298, NAPSA, KCTD6, BECN1, MUS81, RHBDL1, PSMC1, CCDC154, ADCK5, FCSK,
PSMD7, ZNF775, NR1H3, CCDC157, CWC15, TBC1D24, RECQL5, ZMYND10, METTL26, PPP1R16A, RNF207, USE1, DTYMK, SIGIRR, BRAT1, MIIP, NPDC1, RABL2B, HEMK2, SANBR, SSBP4, DNAAF11, PACC1, QTRT1, OMA1,
ZNF74, BANP, CHRNA10, C9orf85, ARHGEF33, AGPAT1, WDR6, PRICKLE4, XKR8, PRPSAP1, ANKRD13D, SHFL, SIRT6, TVP23A, NUBP2, COPS7B, TMEM79, ADAMTS13, ENGASE, ABCC5, UBE2J2, GSDMB, PYROXD2, AP1G2, SMYD5,
MCMDC2, ZNF497, HOOK2, STYXL1, MRPL46, CNPY3, ZNF768, MTG2, RAB24, ABCD4, AGAP4, MAP2K2, ZNF862, BNIPL, DNAL4, XPNPEP3, DNASE1, LRRC46, CTU1, KIFC2, ZNHIT1, AMH, TRIM68, KIAA0232, CATSPERH,
PROZ

Transcription factor: ZGLP1 (zinc finger GATA like protein 1)
